Organism: Canis lupus familiaris
Source: Gene Ontology annotations
Aspect: biological process
Evidence codes: IEA electronic annotation

Genes annotated directly: involved in, IEA (12):
- CENATAC (centrosomal AT-AC splicing factor)
- CHEK2 (checkpoint kinase 2)
- FAF1 (Fas associated factor 1)
- FURIN (furin, paired basic amino acid cleaving enzyme)
- GBA1 (glucosylceramidase beta 1)
- NEDD4 (NEDD4 E3 ubiquitin protein ligase)
- PSMD1 (proteasome 26S subunit, non-ATPase 1)
- PSMD2 (proteasome 26S subunit ubiquitin receptor, non-ATPase 2)
- PSMD3 (proteasome 26S subunit, non-ATPase 3)
- SACK1D (scaffolding CK1 anchoring protein D)
- WDR91 (WD repeat domain 91)
- ZNF268 (zinc finger protein 268)

Further genes annotated to more specific terms (212):
A0A8I3NL89, ADAM8, ADGRB1, ADRA2A, ALAD, APOE, AQP11, ASB11, ASB12, ASB13, ASB16, ASB5, ASB9, ATP13A2, ATP5IF1, ATRAID, AXIN1, AXIN2, AZIN1, AZIN2, BAG5, BAG6, BANP, BCAP31, C4BPB,
CAMLG, CAV1, CBFA2T3, CBX4, CCAR2, CCDC22, CCDC6, CDC20, CDC20B, CDK1, CDK5RAP3, CLU, COMMD1, CTSA, CUL4A, DAB2IP, DDB1, DDRGK1, DESI1, DET1, DMWD, DNAAF4, DNAJB2, DTL, DVL1,
ECSCR, EGF, EGFR, EGLN2, EIF3H, EZR, FBXL20, FBXO2, FBXO22, FBXO32, FBXW7, FBXW8, FHIT, FOXO1, FZR1, GABARAP, GFAP, GLMN, GNA12, GPX1, GSK3A, GSK3B, HAMP, HERPUD1, HFE,
HIPK2, HSP90AA1, HSPA1A, HSPA5, IFNG, IL10, IL1B, INS, KAT2A, KCNE2, KLHL40, L3MBTL3, LATS1, LOC100686569, LOC102154527, LOC119865231, LRP1, LRRK2, MAD2L2, MARCHF7, MDM4, MTOR, MYLIP, N4BP1, NDUFA13,
NKD2, NOP53, NOS2, NQO1, NRDC, NSF, NUB1, NUDT15, NUPR1, OAZ1, OAZ2, OAZ3, OGT, OPHN1, PABIR3, PAQR3, PHB1, PHF20L1, PIN1, PLK1, PLK3, PPEF1, PRICKLE1, PRKACA, PRKCG,
PRKN, PRMT6, PSEN1, PSMA2, PSMA7, PSMB2, PSMB3, PSMB4, PSMB5, PSMB6, PSMB7, PSMD10, PSMD14, PSME1, PSME2, PSME3, PSME3IP1, PSMF1, PTEN, PTK2B, PTPN3, RAD23A, RAD23B, RDX, RGP1,
RIC1, RILP, RNF180, RNF41, RNFT1, RNFT2, RPL23, SF3B3, SGSM3, SGTA, SH3RF1, SH3RF2, SH3RF3, SIRT6, SMURF1, SNCA, SNRNP70, SNX9, SOCS4, SOCS5, SORL1, SOX17, STK33, STUB1, STX5,
STYX, SVIP, TIMP1, TIMP2, TIMP3, TIMP4, TMEM259, TMF1, TMTC3, TMX1, TNF, TNFRSF1B, TRAF7, TRIB1, TRIB2, TRIB3, TSPAN17, TTC36, UBE3A, UBQLN4, UBXN1, UFL1, UFSP2, USP13, USP14,
USP19, USP25, USP38, USP5, USP8, VCP, VIP, VPS28, VPS35, WDR20, XPO1, ZER1

GO term: regulation of protein catabolic process
Any process that modulates the frequency, rate or extent of the chemical reactions and pathways resulting in the breakdown of a protein by the destruction of the native, active configuration, with or without the hydrolysis of peptide bonds.
Identifier: GO:0042176
Synonyms: regulation of cellular protein breakdown; regulation of cellular protein catabolic process; regulation of cellular protein catabolism; regulation of cellular protein degradation; regulation of protein breakdown; regulation of protein catabolism
Parent terms: is a regulation of catabolic process; is a regulation of protein metabolic process
Regulates: regulates protein catabolic process
Child terms with annotated genes: regulation of low-density lipoprotein particle receptor catabolic process (3); negative regulation of protein catabolic process (71); positive regulation of protein catabolic process (115); regulation of membrane protein ectodomain proteolysis (17); regulation of proteasomal protein catabolic process (121); regulation of protein catabolic process at presynapse, modulating synaptic transmission (1); regulation of protein catabolic process at postsynapse, modulating synaptic transmission (1); regulation of protein catabolic process in the vacuole (3); regulation of chaperone-mediated autophagy (5); regulation of ubiquitin-dependent protein catabolic process (93)
